FASLG (Homo sapiens): relations recorded in MSigDB transcription factor motif sets

FASLG has its expression controlled by EGR2 [PMID 10755616]; EGR4; HSF1; SP1.